Gene set: als/amyotrophic lateral sclerosis
Species: Homo sapiens
Database: Harmonizome dataset GAD Gene-Disease Associations
Description: disease cluster belonging to disease group neurological (Genetic Association Database)
Set type: disease
Association: gene-disease associations curated from genetic association studies
Measurement: genetic association by data aggregation from genome-wide association and other genetic association studies

Genes (10):
- VEGFA (vascular endothelial growth factor A)
- DCTN1 (dynactin subunit 1)
- PRPH (peripherin)
- SOD1 (superoxide dismutase 1)
- ALAD (aminolevulinate dehydratase)
- VDR (vitamin D receptor)
- SMN1 (survival of motor neuron 1, telomeric)
- ALS2 (alsin Rho guanine nucleotide exchange factor ALS2)
- SMN2 (survival of motor neuron 2, centromeric)
- MT3 (metallothionein 3)
